Organism: Mus musculus
Source: Enrichr library MGI Mammalian Phenotype 2017
Set type: genes associated with a phenotype

Genes (41):
Espn, Casp3, Fzd4, Slc12a6, Lhfpl5, Usp53, Tmc1, Fbxo2, Cdh23, Ptprq, Grxcr1, Slc26a5, Mir96, Idua, Gfi1, Rdx, Pcdh15, Gata3, Cldn14, KCNE1B, Synj2, Ednrb, Cacna1d, Whrn, Sod1,
Kit, Tub, Mcoln3, Myo7a, Marveld2, Ngfr, Cdkn2d, Atp2b2, Thrb, Polg, Slc26a4, S1pr2, Adgrv1, Tmprss3, Gjb6, Pou4f3

Gene list: MP:0004362 cochlear hair cell degeneration
